Decreased Liver Glycogen Level MP:0010398
Mus musculus, Enrichr library MGI Mammalian Phenotype Level 4 2024

Set type: genes associated with a phenotype
Resource: http://www.informatics.jax.org/

Genes (44):
Abcb11, Abcg2, Acacb, Acta1, Adcyap1, Bcs1l, Cav1, Cebpa, Cyth3, Dgat2, Dnajb9, Epm2aip1, Fabp3, Foxo1, Fstl3, Gbe1, Gys2, Il6st, Insr, Klf15, Lmna, Gck, Gckr, Mark3, Mir122,
Mrap, Opa3, Osmr, Pcca, Pck1, Pdk4, Pik3c2g, Pik3cb, Plau, Ppara, Ppp1r3c, Ppp1r3g, Prkab2, Sc5d, Slc30a10, Twist2, Wdfy2, Whrn, Zbtb20
